Gene list: POLR2D
Species: Homo sapiens
Database: Enrichr library BioPlex 2017
Set type: proteins that physically interact with the named protein or belong to its complex
Resource: http://bioplex.hms.harvard.edu/

Genes (20):
SYDE1, POLR2G, RPAP2, POLR2M, POLR2B, CPNE2, MED21, RPRD1B, ASB6, POLR2A, POLR2E, RECQL5, POLR2J, PIH1D1, CCN6, GPN3, LMO2, RPRD1A, POLR2L, MED1
